Organism: Homo sapiens
Source: Human Phenotype Ontology gene annotations

Genes in whose patients this phenotype was looked for and not seen (2):
- CHRDL1 (chordin like 1): isolated congenital megalocornea (OMIM:309300, 0/8)
- CLN3 (CLN3 lysosomal/endosomal transmembrane protein, battenin): retinitis pigmentosa 101 (OMIM:621548, 0/1)

Further genes annotated to more specific terms (36):
HGD LMX1B ADAMTS17 PTPN22 SLC39A14 CYP1B1 DSE VSX1 PRSS56 EFEMP1 C1QTNF5 TEK COL8A2 ASB10 HMX1 CHST14 COL18A1 LOXL1 COL2A1 HLA-DRB1 OVOL2 ASPH NFIA PITX3 GLIS3
FOXE3 NOS3 RDH8 HLA-A FN1 LTBP2 ZEB1 FAS GRHL2 PXDN MYOC

Phenotype: Abnormal intraocular pressure
An anomaly in the amount of force per unit area exerted by the intraocular fluid within the eye.
Identifier: HP:0012632
Synonyms: Abnormal eye pressure
Parent terms: is a Abnormal eye physiology
Child terms with annotated genes: Asymmetry of intraocular pressure (36)
